# BW B70C

Organism: Homo sapiens
Source: Probes & Drugs

Targets (7):
- ALOX5 (arachidonate 5-lipoxygenase): inhibitor; biochemical pActivity 6.7
- PMP22 (peripheral myelin protein 22): biochemical pActivity 4.17
- BLM (BLM RecQ like helicase): biochemical pActivity 4.35
- LMNA (lamin A/C): biochemical pActivity 8.35
- NPSR1 (neuropeptide S receptor 1): biochemical pActivity 5.5
- FTL (ferritin light chain): biochemical pActivity 4.6
- MAPT (microtubule associated protein tau): biochemical pActivity 5.0
